axonemal B tubule inner sheath
Canis lupus familiaris, Gene Ontology annotations

A structural network of microtubule inner proteins (MIPs) located inside the lumen of the B tubule of the axonemal microtubule doublet that helps stabilize the B tubule.

Identifier: GO:0160112
Parent terms: is a cellular anatomical structure; part of A axonemal microtubule; part of axonemal microtubule doublet inner sheath
Aspect: cellular component
Evidence codes: IEA electronic annotation

Genes annotated directly: is active in, IEA (10):
ENKUR, TEKTL1, PACRG, CFAP276, CFAP52, CFAP210, SPMIP10, CFAP77, CFAP90, CFAP20
